Organism: Schizosaccharomyces pombe
Source: Gene Ontology annotations
Aspect: biological process
Evidence codes: IBA biological aspect of ancestor; IGI genetic interaction; IMP mutant phenotype

Genes annotated directly (4):
- sst4 (ESCRT 0 complex subunit sst4): involved in, IGI with pik3 PMID:17951524; IGI with hse1 PMID:17951524
- gas4 (1,3-beta-glucanosyltransferase Gas4): involved in, IMP PMID:18410286; IBA
- pik3 (phosphatidylinositol 3-kinase Pik3): involved in, IMP PMID:12557273
- hse1 (ESCRT-0 subunit protein HSE1): involved in, IGI with sst4 PMID:17951524

Further genes annotated to more specific terms (29):
cam1, cam2, dms1, meu14, mug27, mug56, npg1, psy1, sar1, sec2, sec8, sec9, spn2, spn5, spn6, spn7, spo13, spo14, spo15, spo2, spo20, spo3, spo7, syb1, vps1301,
vps17, vps5, ypt2, ypt3

GO term: ascospore-type prospore assembly
During ascospore formation, the process in which each haploid nucleus becomes encapsulated by a double membrane.
Identifier: GO:0031321
Synonyms: ascospore-type prospore formation
Parent terms: is a developmental process involved in reproduction; is a cellular component assembly involved in morphogenesis; is a meiotic cell cycle process; part of ascospore formation
Child terms with annotated genes: ascospore-type prospore-specific spindle pole body remodeling (6); ascospore-type prospore membrane formation (26)
